AM38
Homo sapiens, Harmonizome dataset DepMap CRISPR Gene Dependency

Glioblastoma cell line (Cancer Dependency Map)

Link: https://depmap.org/portal/cell_line/ACH-000269
Set type: cell line
Association: gene-cell line associations by sensitivity of cell line to gene knockdown
Measurement: relative cell proliferation

Genes (1065):
ARRDC4, CCL2, HTR4, ABHD10, BASP1, MYEF2, KBTBD3, SCIMP, NT5C1B, FSTL1, ADH4, CCN2, CTBS, OTOA, DNAH6, LHB, ADAM2, RAD54B, PKD2, AKAP11, DGKI, CCDC89, IFRD1, C11orf65, ABCA1,
ENTPD3, OMP, GRIA4, CD96, NPFFR2, CEP70, EXPH5, PDE1B, GRB10, REEP5, FRMPD4, GPAT3, DLG2, ZNF700, RAB28, PWWP3B, RTBDN, PRKG2, CLMP, UGT2A1, OSBPL8, CD86, FAM149B1, AMMECR1L, FOXQ1,
OPN1LW, ACSL5, ERCC5, MINAR2, HPS5, PRSS36, ARHGAP31, BOC, DSC1, PFN2, PAQR5, RBM41, KCNJ1, ADAM21, DCX, TYR, UBE2Q2, AMPH, TRIM55, CAGE1, RNASE10, ENTHD1, GPR12, PROM1, PCSK5,
AOAH, DYNLL2, ARHGAP36, ADAM30, PCP4L1, R3HDM1, GABRQ, APOC4, RAB9B, HOATZ, MKRN3, BNIP3L, MAML2, LGALS13, NKX2-8, CFAP107, LDLRAD4, OPN1SW, ENDOD1, PSG4, BLMH, NYAP2, ZDBF2, ZCCHC14, ADAM32,
CD163L1, FCGR3A, DCC, GRM2, DERL3, WSCD1, ALCAM, BMPR1B, SLC17A8, PALM, PSG11, NAA11, CKLF, CASP4, ITPR3, MED12L, ITGBL1, ALOX5, QSER1, HLTF, KPLCE, NME1, B3GALT4, ARMC8, SORCS2,
PGR, ASTL, TMF1, PCP2, STEAP4, USP12, MAGED2, CLIP1, ITGAD, ZNF703, HLA-B, STXBP5L, SLC39A2, SULT1A2, SH3TC2, CHIA, NTN1, ZNF628, IFI44, SMOC1, ARPC1B, CNTN3, FAM151B, OGDHL, MTRF1,
TBK1, ANKRD42, DOP1A, PHC3, RIOX2, MYL1, DCLRE1C, IQSEC2, KSR1, TMEM126A, AZGP1, ALDH9A1, LPAR4, SNX11, PIP4P2, HSPB7, CD163, DNASE1L3, ADH1B, LAPTM5, TIFAB, RHOV, APBB2, GAL3ST1, GHDC,
ZNF813, SCARA5, HOXC12, SLC35B3, ZNF177, DGAT2L6, S100A6, IGSF21, PSG3, PRR32, AKNAD1, SPMAP2L, WNK4, PPP2R5B, SCML4, SLC45A3, YY1AP1, CHODL, HCRTR2, CCR3, C17orf75, CALM3, TMEM92, HRH2, FCRL6,
CCL13, SESN3, THRSP, LILRA4, HSPA2, ANHX, DENND2B, SBSPON, ERV3-1, CALCRL, KLHL10, ADH1A, ARHGEF10L, PPARGC1A, JPH1, NR1H3, BLOC1S5, TMPRSS15, NEURL1, BICD2, MLN, ENC1, PLP1, ZNF677, ZNF224,
SMAP1, CDR2, TAS2R41, ZXDC, IGFBP2, FOXP3, GP1BA, CLDND2, SVIP, RNF144B, DHRS13, ATRNL1, STMN2, ALDH4A1, ADGRB3, GPHA2, ILDR2, FAN1, CFAP44, SNCG, FUT8, CT55, RHBDD1, SRCIN1, SAMD5,
ZNF586, DCUN1D5, PREX2, GNL1, KCNJ3, ERAP2, PNMA8B, MPLKIP, MFN1, EFCAB7, CSN1S1, CHST10, MALT1, CDV3, GFRAL, RALGDS, KRT39, TRIM56, ZKSCAN2, DLL4, DCK, CLDN18, CTSC, MCOLN3, TEKTIP1,
PUSL1, ZBTB42, PLSCR1, DUOX2, EPS8, GZF1, PFKFB4, MIER2, TACR1, KRTAP9-1, SNAP91, APBA1, TTC23, MAPK9, SYTL2, MCU, CREBRF, PTGS2, PGPEP1L, NPAS3, DNAJA2, PRKCD, JKAMP, UMOD, GJA1,
PSIP1, MICU2, LAMTOR5, STH, FLRT3, BCL2L11, TLE6, TSGA13, RAB6B, TRAF4, ITPR2, ANXA7, SETD3, CARD16, RNASE12, ZSCAN31, ITM2B, NECTIN3, CREBZF, CCL26, SLC9A1, ARHGAP19, LMAN2L, SLC13A3, VTN,
PCDHGA11, NDFIP1, KDM4E, POGLUT1, MAP4, MATN2, AMER1, CALHM2, MIA2, PRSS3, NUTM2G, TRIM68, CSMD3, MYADM, PDCL2, TAAR6, SBK2, CIPC, PCDHB6, TEX26, LRRC58, SGCB, ALS2CL, NUDT8, ORMDL1,
PLAC9, CRACD, HERC5, AGR3, NT5E, RAB2A, KY, TIPE2, BEND4, MGLL, CPNE2, MAP3K12, LRG1, KLF9, KRTAP19-8, NOD2, MAGEA10, PLD4, LAMA4, PALM3, CACNA1E, ADH7, GALT, NME8, MTF2,
WWC2, DGCR6, PRG4, CCBE1, ZNF257, SIDT1, TAL2, CRYGB, RGS8, PARP6, NGFR, AP3M1, ITGAE, GALR3, TUBA3C, ABCB1, ENAM, NKIRAS2, LMF1, ALDH1A1, ARFGEF3, CHRNA4, DISP3, LYZL6, MMP8,
IRGQ, NEK11, GRID2IP, ANKRD7, GDE1, AK9, CCDC33, KLC4, HEPH, MYPOP, TSPAN32, FIGLA, METTL22, AWAT1, CA12, ZC3H12B, UGT2B11, NDN, ATP7A, KCTD6, PRDM14, CFAP100, VWA3B, CES2, GZMK,
CHCHD7, REEP4, NQO2, NCKAP5L, NPC1L1, GNPDA1, TRAFD1, ASL, PDLIM2, FBXO44, ATXN2, ADCK2, BCDIN3D, KRT31, PSAPL1, SRPK1, SH3TC1, CNTNAP5, HOXC5, IWS1, SLC30A8, MEGF11, ATG3, PLA1A, ESX1,
C2CD4C, PTPRS, TIGD3, CAPN12, LYPLA1, NAB2, CPT1A, FAM170A, LNX1, TMEM150C, RAMP2, ARL9, ASPH, PSRC1, SPART, THRA, BAZ1A, MAGEA8, ZSCAN9, ATF7, PDGFD, AKR1C2, STRN3, ATP8A2, RHOC,
ITIH3, PKHD1L1, F7, NRSN1, PKDREJ, TXNDC5, ENPP5, TOR1AIP2, LYPD4, TSNAX, MCHR1, PRICKLE2, COL14A1, CLDN3, PCBP4, C5orf15, RPRM, KCTD7, GPD1L, MAST2, STAT5B, MOGAT3, PLEKHH2, KCNA1, PHRF1,
PHYHIP, STARD10, PLEKHG2, MYL9, CIMIP7, C2orf68, HSPBAP1, IGSF23, KLHL15, TRIM11, ABCA7, DSTYK, C9, PDZRN3, ZNF639, TMED6, IL23A, HGSNAT, EPDR1, ZIC3, PIM1, INPP5E, NKAIN2, ARF3, TRPC6,
KRTAP3-1, MTHFR, APLN, HYAL1, EBF2, CCR9, CPA4, HRC, PRKCH, SLC35D4, CCT8L2, SLC9A2, HCRT, SURF4, SHISA6, PHF14, FASTKD1, ARHGEF33, CDADC1, FKBP14, ARAF, CFAP95, ZFP91, P2RX3, KCNIP3,
GABRG2, HMCES, RASAL2, TJP2, PIWIL2, UBXN1, OSGEPL1, TBC1D7, MLLT11, B4GALT4, ADRB1, CDC42BPG, ATAD5, TAAR5, FGF9, EMP3, TNKS2, GLT8D1, GCC2, MDH1, DIRAS2, C2CD5, GDA, CARD11, ANKRD22,
ACKR3, ZFPM2, SORT1, PRKAR2B, G6PC1, SLC6A20, LY96, C1RL, G6PC2, PLD2, YIPF7, STC2, IRX6, SPIDR, PROCA1, PARP2, BHLHA9, WNK3, PBLD, CASTOR2, ALDOC, PIGS, CFAP43, REST, RYR3,
FAM149A, CLCA4, SDC2, PLXNB3, FAM43B, HYDIN, MUS81, SLC25A47, SPATA32, QPRT, UAP1L1, DMXL1, AOC2, LRFN5, SIPA1L2, MIEN1, BEND5, CGRRF1, ODAD1, ABHD14A, SORL1, GPD1, PURB, HSD17B11, EPG5,
SLC35D2, NANP, STIP1, SNTB1, TM7SF2, RSBN1L, MTX3, DSTN, SMCO4, ZNF804A, PHPT1, RP9, EPHA2, OXT, CPOX, GAS6, TATDN1, GDI2, NEGR1, COL15A1, PCDHGB7, XK, ACTBL2, TACC1, BEX1,
DUSP9, SEC62, MYBL1, PTPRD, SLC39A3, ONECUT3, C2CD3, OGN, GALNT1, MAGI1, SHFL, CMSS1, LIG3, JUN, PRICKLE1, SPIN4, PABPC1L, IFNAR1, CCDC85A, AWAT2, CREB5, LYST, FHL2, RLIM, VAV1,
EGLN3, SAPCD2, CX3CL1, MYL3, ANKRD62, ZNF646, RNF34, TARS3, ANO6, ZNF20, TMEM123, FAM181B, TLCD1, ZNF337, TET2, SLC5A9, SLC35F3, KIF2A, FBXO42, ATP5MC1, TRIM50, ETNK2, TMOD3, PEX2, DCDC2,
TEKT4, EPN3, PHKG2, SAXO5, HOXC11, CCDC13, PRDM6, NPY, PDE6A, PTPN14, PYY, GMFG, VRTN, P2RY6, PRKAB2, LFNG, BAAT, ACSS3, RIT2, PAPSS1, ZBTB2, KIAA1549, BIN3, SPRED1, RIMS4,
CD84, MPHOSPH8, SNX18, POSTN, CDH2, SLA2, PJA2, IL13, ASCL3, SLC2A5, HOXB6, ZNF503, ARL15, GOLM1, PKD1L1, CALY, POLM, NREP, FGF23, LTBP3, MAP2K1, PRAMEF12, VGF, IP6K2, AMER2,
PPFIA3, PLEKHF2, SAMD3, CCL22, DDX19A, FAM168A, JUP, DMGDH, SGPP1, TMEM171, SERPINC1, SNX7, COX6A2, BZW2, MLNR, ARID5A, UBA7, SCFD2, MC3R, KLF10, ZSCAN32, GALNT17, ITGA2B, KRTAP9-6, LYSET,
SLC43A2, TTLL12, PRDM16, PLA2G5, EFHD1, PTGDS, BRAF, NINJ1, MFAP4, ADD2, NFIL3, DDHD1, TBL2, ZNF575, COMTD1, TTC29, SLC25A43, TMEM41B, COTL1, IGLON5, HCAR3, HPR, TSN, TIAM1, MLKL,
CIDEA, C3AR1, SIRT6, MAP3K10, CLK1, DENND2D, GP9, FBN2, SYPL1, ZNF791, DBH, PGLYRP4, SLC12A3, LMO1, ARHGEF4, C22orf39, CD164L2, TNFRSF10C, ITSN1, RNASE9, BRMS1, TEKTL1, LIPE, KCNS2, PEX11A,
SPMIP9, SFN, GTSF1L, PLEKHS1, GLIPR1L2, HCST, PTGER3, IL2, PHF7, IFT80, NCOA3, NTNG1, S100A8, FZD2, ANKRD31, RBBP7, PRAP1, BCAP31, CSF3, BRI3BP, PAQR3, AASDH, CARMIL1, NEU4, KCNB2,
PRDX3, LIPK, BAZ1B, ABTB1, TBC1D12, NLRP1, CELA1, SULT1B1, VILL, SPTY2D1, ZNF441, RHAG, TUBA4A, ARID1A, LGALSL, PDP2, CLSTN3, TPGS2, CD33, LPCAT4, ZDHHC9, TAOK3, ELSPBP1, C20orf96, ABCA4,
A1BG, CLDN20, VDR, TPGS1, FBXW12, TIGIT, PAX4, PCDH19, CEP162, FAM229B, GABARAPL1, ANKRD39, SHISA5, INPPL1, CYP17A1, THAP5, DCLK2, FBXO31, PIWIL4, SLC13A2, HSPG2, SUSD3, KNDC1, HCFC1R1, PER3,
ACSM2A, CRHR2, SIK2, ATAT1, PYURF, ICA1L, CKS2, CRNN, ARVCF, ZNF615, SERPINA7, ORMDL2, DCTPP1, BOLA1, CXCR4, ZNF382, CHMP4C, KDM3A, RPS27L, NPAS2, INSYN2B, AIPL1, DNAJC10, TRIM42, ARF5,
OMG, TPP1, RAB20, TMEM263, DNAJB11, SLC12A2, ILDR1, TRIM63, HOXA1, ROBO2, C2CD4A, WDR45, ATP5PF, SYT13, DPT, PRADC1, KCNJ14, KHDRBS2, TMPPE, SPMAP1, PRL, FBXO39, TRIM69, ZNF564, CAPG,
ATP11A, AP3D1, DYDC1, C8orf48, LTC4S, SLC10A6, MYRF, MBIP, RSAD1, STATH, AGO3, NEUROD2, ZCCHC13, RPGR, ZBTB20, DLX2, ZNF28, ECHDC3, DCAF4L1, IGDCC4, LGALS14, HSD17B2, LTBP1, SPECC1, G0S2,
PABIR1, NOD1, GLOD4, THYN1, B3GAT1, PRDM12, PCDH12, CDCP1, DPYSL2, VIM, AGO4, CDCA3, PLEKHG3, PKP2, PRELP, TMEM50B, SLC7A7, CLEC12B, BCKDHA, CCSER1, TRIM72, GNAS, SPAG17, SQOR, H2AC8,
PRELID3A, HOPX, ZFP36L1, KLHL18, ELOVL4, HERPUD2, KRT38, ATP5MC2, SLC7A8, RAB11FIP4, EIF4ENIF1, ZP4, SERPINB7, NUP210, CD34, TSPAN31, TRMT1L, PRKAG2, YAP1, VWA1, TTC9, ST6GALNAC5, ZKSCAN5, KMT5B, GLTP,
PTPRJ, SOWAHC, SCHIP1, ADGRV1, GABBR1, MEGF10, UBE2QL1, ANKRD16, B3GNT9, GAPDHS, SPINK7, LEFTY1, CYP21A2, UHRF2, TRIM13, PSG5, CAVIN4, TSSK1B, FAM161A, ENOSF1, SALL2, SERINC2, OTX1, CIMAP1B, STXBP2,
ZSCAN29, MAMSTR, ZKSCAN3, DLEU7, B3GAT3, ALMS1, PRND, HID1, EXOG, ATP6V0A1, TRAPPC14, ATP10A, KLHDC9, NPAP1, RNF123
